# U6 snRNP

Organism: Xenopus tropicalis
Source: Gene Ontology annotations
Aspect: cellular component
Evidence codes: IBA biological aspect of ancestor; IEA electronic annotation

A ribonucleoprotein complex that contains small nuclear RNA U6, the Lsm2-8 heptameric ring complex, as well as several proteins that are unique to the U6 snRNP, most of which remain associated with the U6 snRNA both while the U6 snRNP is free or assembled into the U4/U6 snRNP or into a series of spliceosomal complexes.

Genes annotated directly (2):
- lsm3 (LSM3 homolog, U6 small nuclear RNA and mRNA degradation associated): part of, IEA; IBA
- lsm8 (LSM8 homolog, U6 small nuclear RNA associated): part of, IEA

Genes annotated directly: part of, IBA (5):
- lsm2 (LSM2 homolog, U6 small nuclear RNA and mRNA degradation associated)
- lsm4 (LSM4 homolog, U6 small nuclear RNA and mRNA degradation associated)
- lsm5 (LSM5 homolog, U6 small nuclear RNA and mRNA degradation associated)
- lsm6 (LSM6 homolog, U6 small nuclear RNA and mRNA degradation associated)
- znf608 (zinc finger protein 608)

Identifier: GO:0005688
Synonyms: snRNP U6
Parent terms: is a spliceosomal snRNP complex
